Organism: Canis lupus familiaris
Source: Gene Ontology annotations
Aspect: molecular function
Evidence codes: IBA biological aspect of ancestor; IEA electronic annotation

Genes annotated directly (2):
- FCGR1A (Fc fragment of IgG receptor Ia): enables, IBA; IEA
- FCGR2B (Fc fragment of IgG receptor IIb): enables, IBA; IEA

Genes annotated directly: enables, IEA (5):
C1QA, C1QC, FCER1G, FCGRT, LOC119874625

GO term: IgG binding
Binding to an immunoglobulin of an IgG isotype.
Identifier: GO:0019864
Parent terms: is a immunoglobulin binding
